lipid modification
Gallus gallus, Gene Ontology annotations

The covalent alteration of one or more fatty acids in a lipid, resulting in a change in the properties of the lipid.

Identifier: GO:0030258
Parent terms: is a lipid metabolic process
Child terms with annotated genes: lipid oxidation (38); lipid phosphorylation (7); phospholipid dephosphorylation (40)
Aspect: biological process
Evidence codes: IBA biological aspect of ancestor

Genes annotated directly (3):
- MBOAT4 (membrane bound O-acyltransferase domain containing 4): involved in, IBA
- LPCAT3 (lysophosphatidylcholine acyltransferase 3): involved in, IBA
- MBOAT2 (membrane bound O-acyltransferase domain containing 2): involved in, IBA

Further genes annotated to more specific terms (85):
A0A8V0X186, A0A8V0XAT8, A0A8V0YSP1, A0A8V0Z9H7, ABCD2, ABCD4, ACAA1, ACAA2, ACAD11, ACADL, ACOX1, ACOX2, ACOX3, ADIPOR1, ALOX15B, ALOX5, AUH, BPNT1, C1QTNF9B, CPT2, CYP4V2, DECR1, DGKA, DGKD, DGKE,
DGKG, DGKI, DGKQ, DGKZ, ECHDC1, ECHDC2, ECHS1, ECI1, EHHADH, EPHX2, FIG4, GCDH, HACL1, HADH, HADHA, HAO1, HAO2, ILVBL, IMPA1, IMPA2, IMPAD1, INPP1, INPP5A, INPP5B, INPP5D,
INPP5E, INPP5F, INPP5J, INPP5K, INPPL1A, INPPL1B, LOC121108947, LOC420562, MTMR1, MTMR2, MTMR3, MTMR4, MTMR6, MTMR7, MTMR8, MTMR9LP, OCRL, PHYH, PIP4P1, PLA2G7, PLPP1, PLPP2, PLPP4, PLPP5, PLPPR1,
PLPPR3, PLPPR4, PLPPR5, PTEN, SCP2, SGPP2, SLC25A17, SYNJ1, SYNJ2, TMEM55A
